GO term: cellular response to bacteriocin
Species: Escherichia coli K-12
Database: Gene Ontology annotations
Description: Any process that results in a change in state or activity of a cell (in terms of movement, secretion, enzyme production, gene expression, etc.) as a result of a bacteriocin stimulus. A bacteriocin is a protein substance released by certain bacteria that kills but does not lyse closely related strains of bacteria. Specific bacteriocins attach to specific receptors on cell walls and induce specific metabolic block, e.g. cessation of nucleic acid or protein synthesis of oxidative phosphorylation.
Identifier: GO:0071237
Parent terms: is a response to bacteriocin; is a cellular response to antibiotic; is a cellular response to nitrogen compound; is a cellular response to oxygen-containing compound
Aspect: biological process
Evidence codes: IDA direct assay; IMP mutant phenotype

Genes annotated directly (2):
- tolA (Tol-Pal system protein TolA): acts upstream of or within, IMP PMID:8416897
- tolB (Tol-Pal system periplasmic protein TolB): acts upstream of or within, IDA PMID:11994151; IDA PMID:16894158
